# amelogenesis imperfecta type 1B

Organism: Rattus norvegicus
Source: Rat Genome Database disease ontology annotations
Evidence codes: ISO sequence orthology; ISS sequence or structural similarity

An amelogenesis imperfecta that has material basis in heterozygous mutation in the enamelin gene (ENAM) on chromosome 4q13.

Genes annotated directly (1):
- Enam (enamelin): ISO from CTD; ISO from OMIM; ISO PMID:11487571; 2 more

Identifier: DOID:0110052
Synonyms: AI1B; AIH2; amelogenesis imperfecta type IB; hereditary localized enamel hypoplasia; hypoplastic local amelogenesis imperfecta, autosomal dominant
Parent terms: is a autosomal dominant disease; is a amelogenesis imperfecta
